Relations of Homo sapiens POLR3D in curated interaction databases, through Pathway Commons

POLR3D interacts with APEX1 (IntAct/BioGRID) [PMID 20211142]; ATF3 (IntAct/BioGRID) [PMID 20211142]; BCAR1 (BioGRID) [PMID 33001583]; BDP1 (BioGRID) [PMID 35271311]; BRD4 (BioGRID) [PMID 32416067]; CAPZB (BioGRID) [PMID 35271311]; CDC5L (IntAct) [PMID 20467437]; CRCP (IntAct/BioGRID) [PMID 24981860, 26186194, 28514442, 33558764, 33558766, 33961781 and 1 more]; CSNK2A2 (BioGRID) [PMID 35271311]; DCAF8L2 (BioGRID) [PMID 33961781]; DNAAF10 (BioGRID) [PMID 24981860]; DPF2 (BioGRID) [PMID 28533407]; GPN1 (BioGRID) [PMID 33961781]; GPN3 (IntAct/BioGRID) [PMID 26186194, 28514442, 33961781, 35271311]; GTF3C3 (IntAct/BioGRID) [PMID 28514442, 33961781]; HMGCS1 (BioGRID) [PMID 19953087]; HNRNPAB (IntAct/BioGRID) [PMID 20211142]; HOXA10 (IntAct/BioGRID) [PMID 20211142]; HOXC9 (IntAct/BioGRID) [PMID 20211142]; HSPA8 (BioGRID) [PMID 12391170]; MAF1 (BioGRID) [PMID 33961781]; MAPK11 (IntAct/BioGRID) [PMID 21900206]; MED4 (BioGRID) [PMID 24981860]; MSX2 (IntAct/BioGRID) [PMID 20211142]; MYC (BioGRID) [PMID 35013218].
POLR3D interacts with MYCN (BioGRID) [PMID 35013218]; MYZAP (BioGRID) [PMID 24981860]; NR2E3 (IntAct/BioGRID) [PMID 20211142]; OGT (BioGRID) [PMID 32994395]; PDRG1 (BioGRID) [PMID 24981860, 33961781]; PFDN2 (BioGRID) [PMID 24981860]; PFDN6 (BioGRID) [PMID 24981860]; PIH1D1 (IntAct/BioGRID) [PMID 24981860, 26186194, 28514442, 33961781]; POLR1A (BioGRID) [PMID 24981860]; POLR1B (BioGRID) [PMID 24981860]; POLR1C (IntAct/BioGRID) [PMID 12391170, 24981860, 26186194, 26344197, 28514442, 33558764 and 4 more]; POLR1D (IntAct/BioGRID) [PMID 12391170, 22939629, 24981860, 26186194, 26344197, 28514442 and 4 more]; POLR1E (BioGRID) [PMID 24981860]; POLR1G (BioGRID) [PMID 24981860]; POLR1H (BioGRID) [PMID 24981860]; POLR2A (BioGRID) [PMID 24981860]; POLR2B (BioGRID) [PMID 24981860]; POLR2C (BioGRID) [PMID 24981860]; POLR2D (BioGRID) [PMID 24981860]; POLR2E (IntAct/BioGRID) [PMID 12391170, 24981860, 26344197, 28514442, 33558764, 33558766 and 2 more]; POLR2F (IntAct/BioGRID) [PMID 12391170, 24981860, 26496610, 33558764, 33558766, 33961781 and 1 more]; POLR2G (BioGRID) [PMID 24981860]; POLR2H (IntAct/BioGRID) [PMID 12391170, 22939629, 24981860, 33558764, 33558766, 35271311]; POLR2I (BioGRID) [PMID 24981860]; POLR2J (BioGRID) [PMID 24981860].
POLR3D interacts with POLR2K (IntAct/BioGRID) [PMID 24981860, 33558764, 33558766, 35271311]; POLR2L (IntAct/BioGRID) [PMID 24981860, 26186194, 28514442, 33558764, 33558766, 33961781]; POLR2M (BioGRID) [PMID 24981860]; POLR3A (IntAct/BioGRID) [PMID 12391170, 22939629, 24981860, 26186194, 26344197, 28514442 and 5 more]; POLR3B (IntAct/BioGRID) [PMID 12391170, 22939629, 24981860, 26186194, 26344197, 28514442 and 6 more]; POLR3C (IntAct/BioGRID) [PMID 12391170, 26186194, 26344197, 28514442, 33558764, 33558766 and 3 more]; POLR3E (IntAct/BioGRID/HPRD) [PMID 12391170, 24981860, 26186194, 26344197, 26496610, 28514442 and 5 more]; POLR3F (IntAct/DIP/BioGRID) [PMID 12391170, 20154270, 26186194, 26344197, 28514442, 33558764 and 4 more]; POLR3G (IntAct/DIP/BioGRID) [PMID 12391170, 20154270, 26186194, 26344197, 28514442, 33558764 and 4 more]; POLR3GL (IntAct/BioGRID) [PMID 28514442, 33961781, 35271311, 35831314]; POLR3H (IntAct/BioGRID) [PMID 12391170, 17643375, 22939629, 24981860, 26186194, 28514442 and 4 more]; POLR3K (IntAct/BioGRID) [PMID 12391170, 24981860, 26186194, 26344197, 28514442, 33558764 and 2 more]; RBFOX2 (IntAct/BioGRID) [PMID 20211142]; RBP4 (IntAct/BioGRID) [PMID 28514442, 33961781]; RECQL4 (BioGRID) [PMID 29229926]; RHOXF2 (IntAct/BioGRID) [PMID 20211142]; RIN3 (BioGRID) [PMID 32552912]; RNF169 (IntAct) [PMID 21252943]; RPAP2 (BioGRID) [PMID 24981860]; RPAP3 (BioGRID) [PMID 24981860, 33961781]; RPRD1A (BioGRID) [PMID 24981860]; RPRD1B (BioGRID) [PMID 24981860]; RPRD2 (BioGRID) [PMID 24981860]; RYBP (IntAct/BioGRID) [PMID 34316702]; SMAD2 (IntAct) [PMID 20195357].
POLR3D interacts with TAB1 (IntAct/BioGRID) [PMID 21900206]; TBP (BioGRID) [PMID 35271311]; TRMT1L (BioGRID) [PMID 35271311]; TSC22D4 (BioGRID) [PMID 33961781]; TSR1 (BioGRID) [PMID 26344197]; URI1 (BioGRID) [PMID 24981860, 27780869, 35271311]; UXT (IntAct/BioGRID) [PMID 24981860, 28514442, 33961781]; XPO1 (BioGRID) [PMID 26673895]; ZNF496 (IntAct/BioGRID) [PMID 20211142]; ZRANB1 (BioGRID) [PMID 35944360].
POLR3D is affected by magnesium(2+) (IntAct) [PMID 14681455, 33558764, 35133940]; zinc(2+) (IntAct) [PMID 14681455, 33558764, 35133940].
POLR3D is in a complex with CRCP (IntAct) [PMID 14681455, 33558764, 35133940]; POLR1C (IntAct) [PMID 14681455, 33558764, 35133940]; POLR1D (IntAct) [PMID 14681455, 33558764, 35133940]; POLR2E (IntAct) [PMID 14681455, 33558764, 35133940]; POLR2F (IntAct) [PMID 14681455, 33558764, 35133940]; POLR2H (IntAct) [PMID 14681455, 33558764, 35133940]; POLR2K (IntAct) [PMID 14681455, 33558764, 35133940]; POLR2L (IntAct) [PMID 14681455, 33558764, 35133940]; POLR3A (IntAct) [PMID 14681455, 33558764, 35133940]; POLR3B (IntAct) [PMID 14681455, 33558764, 35133940]; POLR3C (IntAct) [PMID 14681455, 33558764, 35133940]; POLR3E (IntAct) [PMID 14681455, 33558764, 35133940]; POLR3F (IntAct) [PMID 14681455, 33558764, 35133940]; POLR3G (IntAct) [PMID 14681455, 33558764, 35133940]; POLR3GL (IntAct) [PMID 14681455, 33558764, 35133940]; POLR3H (IntAct) [PMID 14681455, 33558764, 35133940]; POLR3K (IntAct) [PMID 14681455, 33558764, 35133940].